# Nsl1 (NSL1, MIS12 kinetochore complex component)

Organism: Mus musculus
Source: ChIP-Atlas target genes
Method: ChIP-seq peaks within 1 kb of the transcription start site, averaged over public experiments; at most 1,000 genes are listed

Genes ranked by mean peak score (1000):
Slc39a13, Dcp1a, Mrpl44, Stx18, Cpsf1, Drg2, 5730455P16Rik, Txn2, Smg8, Dffb, Cep104, Mrpl3, Gtf3c3, Acsf3, Stx16, Ddx56, Mettl15, Taco1, Mrpl21, Ighmbp2, Ccar2, Mtg1, Fbxw8, Snrnp200, 1810024B03Rik,
Nmnat1, Lzic, Pex3, Adat2, Klhl20, Alkbh3, Vps51, Lrriq3, Fpgt, Mrpl30, Mitd1, Pus10, Ybey, Mcm3ap, Ttc4, Lamp1, Trp53rkb, Ndufaf1, Chchd2, Ncbp2, Ncbp2as2, Mrps31, Atp2b4, Ccdc57, Txnl4b,
Dhx38, Psmg3, Cdc16, Dus1l, Mfsd1, Kctd5, Opa1, Stoml2, Cops8, Ppil4, Mrpl58, Pcid2, Cul4a, Sar1b, Ndufs3, Kbtbd4, Cep135, Mtif2, BC003965, Nop16, Higd2a, Mrpl12, Mkrn2, Pigq, Trmt44,
Clptm1l, Gtf2h3, Eif2b1, Rmp24, Mterf4, Ccz1, Aar2, Sumf1, Tma16, Bms1, Snrpc, Commd4, Acbd6, Cwc25, Zfpl1, Cdca5, Fancd2, Emc3, Uba5, Trap1, Acad11, Psmf1, Mtor, Washc2, Brf2,
Ppil3, Nif3l1, Nup214, Vps11, Wdr36, Ssbp1, Fam149b, Ecd, Sap30bp, Recql5, Dmap1, Wdr11, Nudt15, Med23, Ddx52, Polr3b, Hemk1, Dnttip2, Rpl9, Lias, Ankrd40, Sf3a3, Usp30, Med6, Nudcd3,
Tmem242, Tcte3, Dynlt2a2, Dynlt2a3, Ermard, Supt7l, Slc4a1ap, Tars2, Pigc, Mtmr9, 4930558K02Rik, Ndufaf7, Cebpz, Ap1g1, Tbp, Cnot10, Vps25, Zfp661, Hus1b, Ube2j2, Ddx19b, B4galt7, Sec13, Gpatch8, Txnip,
Ptpn21, Noc4l, Ddx51, Eral1, Trdmt1, Jrk, Mrpl1, Mrps18c, Helq, Zfp13, Dguok, Klhdc2, Gpatch3, Nup133, Ermardl1, Tbc1d19, Trp53rka, Smn1, Psmb2, Nme1, Slc33a1, Mrpl48, Isy1, Zpbp, Hspa5,
Tmem203, Ndor1, Klf10, Nagpa, Zfp560, Rbm34, Acad9, Mdh1b, Fastkd2, Wdr25, Wars1, Ldah, Wdr45b, Fahd2a, Usp8, Ruvbl1, Lrrc49, Klhdc4, Ermardl2, Snrnp27, Med17, Trip4, Tmem186, Pmm2, Atp6v1h,
Wdr24, Atg7, Commd2, Trub2, Rptor, Fra10ac1, Cdk10, Thoc1, Dph5, Ppig, Ube4a, Srp19, Exosc4, Vps33a, Tpr, Tbck, Odr4, Aimp1, Rtel1, Tomm7, Dus2, Ddx28, Champ1, Ndufs7, Yipf2,
Timm29, Palb2, Dctn5, Chordc1, Zfp11, Rfc4, Zfp668, Zfp646, Cdc50a, Vps50, Mpzl3, Tbc1d7, Cpped1, Psmd3, Tatdn3, Nsl1, Ndufa10, Tfpt, Prpf31, Sphk2, Rpl18, Orc5, Tfip11, Smu1, Pop4,
Tmem222, Psmg1, Metap1d, Vps52, Rps18, Ap3s2, Tufm, Galk2, Cops2, Ciao3, Oasl1, Zfp770, Nuf2, Magoh, Gatb, Ndufv1, Taf11, Mrm3, Glod4, Iftap, Edc4, Dpp7, Brms1, Lars2, Zer1,
Med27, Senp1, Pfkm, Atf6b, Amdhd2, Tsn, Mettl25b, Isg20l2, Dnajc24, Dnajc19, Yju2, Heatr6, Rad54l2, Zbtb40, Tmem234, Eif3i, Vps72, Zfp433, Nufip1, Gpalpp1, Gm32687, Skic8, Nkap, Naxd, Rexo4,
Elac2, Mrps18a, Nsa2, Gfm2, Pgap3, Washc5, Nsmce2, Dld, Med28, Mrps10, Rnaset2b, Rnaset2a, Exoc3, Cdadc1, Nvl, Tnpo3, Sppl2a, Haus5, Golga3, Antkmt, Ndufa9, Ddost, Neurl2, Ctsa, Rtf2,
Gtf2h4, Prmt9, Dhodh, Mrpl39, Cdk5rap1, Tescl, Slc15a4, Adar, Zc3hc1, Senp5, Btbd8, Ppt1, Vps4b, Med9, Eprs1, Vamp1, Cox16, Mettl17, Wdr31, Rps29, Wdr74, Eif4e2, Sec22b, Rgl2, Ift56,
Endov, Bloc1s6, Srek1ip1, Psme3, Ddx1, Cwc27, Trmt5, Slc38a6, Ncstn, Copa, Zmpste24, Xrcc2, Cstf2t, Unc50, Coa5, Ptcd2, Mrps27, Tut1, Rrp1, Zmym6, Pdss1, Cdc37, Slc25a26, Commd9, Tbl3,
Ankle2, Mul1, Vps18, Elp1, Abitram, Fcf1, Arel1, Uspl1, Mecr, Tomm6, Gps2, Pfas, Znhit3, Wdr53, Naa35, Fbxw2, Fbxo45, Tbrg4, Spout1, Zfp959, Mtx1, C87436, Pigg, Gosr2, Tsnax,
Tpd52l2, Tmem41b, Rnf185, Rbm42, Aaas, Eif1ad, Banf1, Xpnpep3, St13, Pemt, Rmnd1, Cct4, Dcph1, Ap5z1, Mcoln1, Dvl2, Timm22, Rnaseh1, Brca2, Rpl23, Pwp2, Pgbd1, Gtf2f2, Exoc2, Cdk11b,
Zfp606, Tysnd1, Srsf11, Riok1, Prrg2, Nosip, Cage1, Nploc4, Atg16l1, Lsg1, Dhx33, Tmem39a, Triap1, Gatc, Tubgcp6, Clcn7, Slc36a1, Prkacb, Ube2g2, Nup155, Emc7, Nfx1, Grn, Bloc1s4, Rbbp5,
Parp11, Zc3h13, Lonp1, Catsperd, Arrdc4, Nsrp1, Trmo, Tep1, Itgb3bp, Efcab7, Dnajc30, Bud23, Guf1, Amz2, Hacd2, Ddx49, Cope, Zfp35, Pdcd7, Fdxacb1, Cfap68, Tomm22, Mettl25, Ccdc59, Tyw2,
Magohb, Gk5, Mtx3, Fibp, Anapc10, Abce1, Brd10, Rps7, Chchd5, Bloc1s1, Tefm, Zcchc4, Snrpd3, Gucd1, Fam8a1, Utp25, Trpm7, Mrpl20, Man1b1, Usp20, BC005624, Ints12, Gstcd, Fam227b, Dtwd1,
Polr1has, Polr1h, Sfi1, Krr1, Hexa, Gpam, Nsfl1c, Golga1, Rps19bp1, Ppp1r11, Pabpc6, Mrpl16, Kif15, 1110059G10Rik, Wdr90, Stard3, Rbck1, Tpp2, Tmem68, Tgs1, Hint3, Mrpl4, Nudt5, Cdc123, Utp15,
Ankra2, Arhgef7, 4930453N24Rik, Rpusd2, Tut7, Snf8, Rbsn, Serinc1, Arb2a, Eif1b, 2310057M21Rik, Psph, Cct6a, Naxe, Mrps15, Nubpl, Cops4, Ankrd13c, Ranbp6, Slc38a7, Cbr4, Mrpl53, Irgq, Cstpp1, Supv3l1,
Ift52, Top3a, Smcr8, Smug1, Dpp9, Sugct, Spns1, Slc35b1, Mrps23, Mplkip, Tyw5, Supt4a, Oxnad1, Maip1, Dph3, Zfand2a, Dhrs7b, Tbc1d22a, Whr1, Eef1ece2, Eef1akmt4, Dxo, Alg3, Med4, Top3b,
Prkrip1, Cdiptos, Cdipt, Mrps17, Xab2, Trmt61a, Plaa, Pet100, Bag6, Mrpl2, Klc4, Fbxl18, Nek9, Slc39a3, Mbip, Cacybp, Zfp408, Vps45, Mettl9, Pabir1, Dmrtc1c2, Dmrtc1c1, Ddx55, Thoc5, Rft1,
Psmc2, Polr3f, Mapkapk5, Gba1, Dzank1, Srrt, Nat10, Zranb1, Spdl1, Rnf115, Polr3c, Nol6, Cmss1, Ccdc174, Timm10, Pigo, Mzt2, Fkbp1a, Dnaaf10, Pno1, Aurkaip1, Kdm5a, Atrip, Edrf1, Cnpy3,
Odad4, Polq, Uqcrfs1, Nme6, Caap1, Ap2b1, Tmem183a, Ddx27, Rlf, Pgs1, Nfkbil1, Atp6v1g2, Ints14, Scfd1, Retreg2, Cnppd1, Timm44, Mthfsd, Rnf166, Rnasek, Gar1, Ctu2, Zfyve26, Ubxn1, Ubac2,
Rad51b, Ppip5k2, Manbal, Gin1, Cops9, Tmem101, Slc71a2, Cog2, Cfap298, Ccdc91, Mrpl9, Znrd2, Srp68, Capn10, Nol10, Mterf1b, Haus6, Fktn, Cstf1, Coq7, Aurka, Rbm18, Pinx1, Mrrf, Coq2,
Wdr83os, Wdr83, Stx8, Mnat1, Emc4, Cfap52, Atp6v0d1, Marchf8, Ssna1, Ptpn11, Anapc2, Stk16, Glb1l, Erlec1, Asb3, Arl6ip4, Tomt, Lyrm4, Lamtor1, Fars2, Zdhhc3, Sft2d1, Exosc7, Mkrn3, Mff,
Ccdc86, Mthfr, Eif3m, Clcn6, Wdr81, Polr2k, Amn1, Dnttip1, Ctu1, Cast, Ndufs1, Eef1b2, Cox10, Snx12, Slc25a53, Mtmr10, Sharpin, Maf1, Snap47, Jmjd4, Gfm1, Vwa8, Utp20, Farsa, Bod1,
Ilf3, Tpp1, Snrpa1, Pih1d2, Nkapd1, Hps5, Gtf2h1, Atg14, Recql4, Rbm22, Psma1, Lrrc14, Taf9, Smg7, Slc35a3, Rad17, Ak6, Ndufa12, Man2c1, Ints4, Ddx46, Cln3, Secisbp2, Rbm17, Mrpl55,
Hagh, Fahd1, Atp6v1c1, Thoc3, Nup54, Atp6v0b, Zfp113, Uqcc1, Purb, Itgb1bp1, Cpsf3, C1d, Ndufb3, Hycc2, Eftud2, Dnaaf19, Acp2, Grpel2, Cdk7, Smndc1, Gtpbp10, 1110038F14Rik, Rpl19, Mcts2, Agk,
Tyw3, Tmem69, Rpp30, Pepd, Hars2, Hars1, Cryz, Atp6v0a1, Aopep, Banp, Anapc5, Zfp623, Wdr4, Gabarap, Dnajc2, Rchy1, Lamtor5, Epg5, Ddx18, Abt1, Zkscan1, Zfp105, Rnf113a2, Pdss2, Ndufb6,
Elp5, Ctdnep1, Ndufc2, Etfbkmt, Zfp738, Slc39a6, Mettl16, Elp2, Snrpe, Scamp2, Pak1ip1, Ndufa5, Cwf19l1, Asb15, Zfp119b, Snu13, Eif3g, Eif2b3, Alg10, Serac1, Rnf7, Lrrc59, Ints5, Gtf2h5, Vac14,
Pelp1, Dhx30, Arfgap1, Ttc27, Ranbp2, Llph, Timm23, Pex12, Parg, Gnpda2, Dhx36, Aggf1, Zfyve27, Malsu1, Atg5, Ccnc, Wdr70, Rab33b, Sh2b1, Rce1, Rbm28, Mrpl27, Eme1, Zscan22, Rrm1,
Trnt1, Atp5me, Tnpo2, Sptlc1, Rfesd, Med20, Gm20517, Bysl, Zfp119a, Zbtb17, Tmed4, Nek4, Mfsd8, Cog7, Proser1, Nhlrc3, Gid4, Dhx40, Zfp114, Rpp14, Rangap1, Mettl14, Htd2, Gcc2, Ebna1bp2,
Cfap57, Uqcrc1, Ubr4, Sec61a1, Prpf4b, Kxd1, Gtpbp4, Gars1, Urgcp, Mphosph10, Mcee, Mcat, Ublcp1, Ube2b, Pfdn5, Klf11, Cog3, Zscan30, Vma21, Supt5, Sepsecs, Hps1, Skic2, Rttn, Nelfe,
Fubp3, Xrn1, Tmem167b, Ube2d2b, Sdhaf3, Lig4, Abhd13, Nol12, Ift38, 1700037C18Rik, Ppih, Map3k7, Fam120b, Cog6, Qrsl1, Pdcd6ip, Mrps21, Mrpl11, Mre11a, Atp9b, Ankrd49, Atp7b, Alg11, Wdr27, Thg1l,
Neu3, 1600012H06Rik, Zscan12, Vmp1, Ptrh2, Ptgr2, Nek1, Eif4a3, Ap4e1, Zup1, Rnf6, Ltn1, Idh3b, Dad1, Commd1, Abhd4, Crcp, Tmem181a, Stag3, Smpd4, Sco1, Nbn, Gpc2, Cdkal1, Cactin,
Adprm, Actl6a, Zfp276, Vps9d1, Prss38, Copb2, Mars2, Lsm5, Trmt11, Sprtn, Psmd12, Oxld1, Gle1, Exoc8, Dus4l, Cog5, Ccdc137, Zkscan3, Tmco1, Rps14, Sdr42e1, Ino80b, Gpatch2l, Cherp, Zfp940,
Trmt1, Slc31a1, Sfswap, Sde2, Nudt9, Fkbp15, Agbl5, Prpf6, Pacrgl, Mtpap, Mrps33, Krabd3, Cox7a2, Zscan25, Ppid, Nt5c3, Nrde2, Fbxl15, Akr1a1, Zfp712, Vma12, Poldip2, Odf2l, Mien1, Kptn
